Set: Adipose - Visceral (Omentum) Female 40-49
Species: Homo sapiens
Database: Enrichr library GTEx Tissues V8 2023
Set type: genes expressed above or below average in a tissue or tissue sample
Resource: https://gtexportal.org/home/

Up-regulated or higher (68):
- PDPN (podoplanin)
- SOX17 (SRY-box transcription factor 17)
- CD209 (CD209 molecule)
- SNAI1 (snail family transcriptional repressor 1)
- ITLN1 (intelectin 1)
- SCD (stearoyl-CoA desaturase)
- AIFM2 (AIF family member 2, ferroptosis suppressor)
- PRRT4 (proline rich transmembrane protein 4)
- ADAMTS4 (ADAM metallopeptidase with thrombospondin type 1 motif 4)
- ME1 (malic enzyme 1)
- MMP19 (matrix metallopeptidase 19)
- LPL (lipoprotein lipase)
- DUSP6 (dual specificity phosphatase 6)
- AGPAT2 (1-acylglycerol-3-phosphate O-acyltransferase 2)
- F8 (coagulation factor VIII)
- ADAMTS9 (ADAM metallopeptidase with thrombospondin type 1 motif 9)
- MT1M (metallothionein 1M)
- PPARG (peroxisome proliferator activated receptor gamma)
- ALOX15 (arachidonate 15-lipoxygenase)
- TSHZ2 (teashirt zinc finger homeobox 2)
- ACLY (ATP citrate lyase)
- ADGRL4 (adhesion G protein-coupled receptor L4)
- GAS1 (growth arrest specific 1)
- MUC16 (mucin 16, cell surface associated)
- PPP1R15B (protein phosphatase 1 regulatory subunit 15B)
- MT1A (metallothionein 1A)
- ARHGEF15 (Rho guanine nucleotide exchange factor 15)
- CD36 (CD36 molecule (CD36 blood group))
- PRG4 (proteoglycan 4)
- SERPINE3 (serpin family E member 3)
- CLDN15 (claudin 15)
- PRKAR2B (protein kinase cAMP-dependent type II regulatory subunit beta)
- SPAAR (small regulatory polypeptide of amino acid response)
- TM4SF18 (transmembrane 4 L six family member 18)
- GPR4 (G protein-coupled receptor 4)
- NWD2 (NACHT and WD repeat domain containing 2)
- RARRES1 (retinoic acid receptor responder 1)
- KDR (kinase insert domain receptor)
- SPRY1 (sprouty RTK signaling antagonist 1)
- SLC7A10 (solute carrier family 7 member 10)
- GPAM (glycerol-3-phosphate acyltransferase, mitochondrial)
- FABP4 (fatty acid binding protein 4)
- AQP7 (aquaporin 7)
- FASN (fatty acid synthase)
- LRRN4 (leucine rich repeat neuronal 4)
- ALDH1A3 (aldehyde dehydrogenase 1 family member A3)
- GFPT2 (glutamine--fructose-6-phosphate transaminase 2)
- SOCS3 (suppressor of cytokine signaling 3)
- DLC1 (DLC1 Rho GTPase activating protein)
- UPK3B (uroplakin 3B)
- FAM89A (family with sequence similarity 89 member A)
- THRSP (thyroid hormone responsive)
- MSLN (mesothelin)
- NMB (neuromedin B)
- GYG2 (glycogenin 2)
- MEST (mesoderm specific transcript)
- DGAT2 (diacylglycerol O-acyltransferase 2)
- TIMP4 (TIMP metallopeptidase inhibitor 4)
- SRPX (sushi repeat containing protein X-linked)
- ELOVL6 (ELOVL fatty acid elongase 6)
- PNPLA2 (patatin like domain 2, triacylglycerol lipase)
- BTNL9 (butyrophilin like 9)
- HAS1 (hyaluronan synthase 1)
- LGALS12 (galectin 12)
- PROCR (protein C receptor)
- SLC25A1 (solute carrier family 25 member 1)
- ADIPOQ (adiponectin, C1Q and collagen domain containing)
- RNF125 (ring finger protein 125)
